protein processing (GO:0016485)
Caenorhabditis elegans, WormEnrichr library GO Biological Process 2018

Set type: genes annotated to a Gene Ontology biological process

Genes (40):
- aex-5 (Endoprotease aex-5)
- aph-1 (Gamma-secretase subunit aph-1)
- aph-2 (Nicastrin)
- ced-3 (Cell death protein 3 subunit p17)
- ced-9 (Apoptosis regulator ced-9)
- cpd-1 (Peptidase M14 domain-containing protein)
- cpd-2 (Peptidase M14 domain-containing protein)
- csp-1 (Caspase A subunit p16)
- egl-21 (Carboxypeptidase E)
- egl-3 (Neuroendocrine convertase 2)
- F46F5.5 (Lon proteolytic domain-containing protein)
- fce-1 (CAAX prenyl protease 1 homolog)
- fce-2 (CAAX prenyl protease 2)
- imp-1 (IntraMembrane Protease (IMPAS) family)
- imp-2 (Intramembrane protease 2)
- imp-3 (IntraMembrane Protease (IMPAS) family)
- kpc-1 (Furin-like protease kpc-1)
- lgmn-1 (legumain)
- lonp-2 (Lon protease homolog 2, peroxisomal)
- mig-17 (Metalloprotease mig-17)
- mppa-1 (Mitochondrial-processing peptidase subunit alpha)
- mppb-1 (Mitochondrial-processing peptidase subunit beta)
- R13H4.6 (Lon proteolytic domain-containing protein)
- rom-3 (Peptidase S54 rhomboid domain-containing protein)
- rom-4 (Peptidase S54 rhomboid domain-containing protein;Rhomboid-like protein)
- sec-11 (Signal peptidase complex catalytic subunit SEC11)
- sep-1 (Separin homolog sep-1)
- spcs-1 (Signal peptidase complex subunit 1)
- spcs-2 (Signal peptidase complex subunit 2)
- spcs-3 (Signal peptidase complex subunit 3)
- spe-39 (Spermatogenesis-defective protein 39)
- spg-7 (AFG3-like protein spg-7)
- tmem-208 (Transmembrane protein 208)
- tra-3 (Calpain-5)
- ucr-1 (Cytochrome b-c1 complex subunit 1, mitochondrial;Peptidase M16 C-terminal domain-containing protein)
- vps-41 (Vacuolar protein sorting-associated protein 41 homolog)
- wrt-1 (Warthog protein 1 N-product)
- wrt-4 (Warthog protein 4 N-product)
- wrt-8 (Warthog protein 8 N-product)
- ymel-1 (ATP-dependent zinc metalloprotease YME1 homolog)
